microRNA set: synaptic vesicle membrane
Species: Homo sapiens
Database: miEAA, miRPathDB GO Cellular component mature

microRNAs (5):
hsa-miR-3154 hsa-miR-3677-3p hsa-miR-487a-3p hsa-miR-6758-5p hsa-miR-6856-5p
